# positive regulation of plasminogen activation

Organism: Homo sapiens
Source: Gene Ontology annotations
Aspect: biological process
Evidence codes: IBA biological aspect of ancestor; IDA direct assay; IEA electronic annotation; IMP mutant phenotype; ISS sequence or structural similarity

Any process that increases the rate, frequency or extent of plasminogen activation. Plasminogen activation is the process in which plasminogen is processed to plasmin.

Genes annotated directly (9):
- F12 (coagulation factor XII): involved in, IDA PMID:89876
- MELTF (melanotransferrin): involved in, IDA PMID:16713448
- ENO1 (enolase 1): involved in, IMP (occurs in B cell; occurs in monocyte; occurs in neutrophil) PMID:12666133
- HPN (hepsin): involved in, IDA (has input PLAU) PMID:16908524
- S100A10 (S100 calcium binding protein A10): involved in, IDA PMID:9836589
- ANXA2P2 (annexin A2 pseudogene 2): involved in, IBA
- CLEC3B (C-type lectin domain family 3 member B): involved in, ISS
- ANXA2 (annexin A2): involved in, IDA PMID:9836589; IBA
- PLGRKT (plasminogen receptor with a C-terminal lysine): involved in, IEA; IBA

Complexes and other annotated entities (1):
- Annexin A2 - S100-A10 complex: involved in, IDA PMID:9836589

Identifier: GO:0010756
Parent terms: is a regulation of plasminogen activation; is a positive regulation of protein processing
Regulates: positively regulates plasminogen activation
